Organism: Macaca mulatta
Source: Gene Ontology annotations
Aspect: molecular function
Evidence codes: IBA biological aspect of ancestor; IEA electronic annotation

Genes annotated directly (1):
- NFS1: enables, IEA; IBA

GO term: cysteine desulfurase activity
Catalysis of the reaction: L-cysteine + [enzyme]-cysteine = L-alanine + [enzyme]-S-sulfanylcysteine.
Identifier: GO:0031071
Parent terms: is a sulfurtransferase activity
